Organism: Homo sapiens
Source: DisGeNET, all sources
Class: Anatomical Abnormality

Score 0.1 to 0.3 (12):
- ABCC2 (ATP binding cassette subfamily C member 2)
- ELN (elastin)
- GTF2I (general transcription factor IIi)
- LBR (lamin B receptor)
- LIMK1 (LIM domain kinase 1)
- RFC2 (replication factor C subunit 2)
- CLIP2 (CAP-Gly domain containing linker protein 2)
- BAZ1B (bromodomain adjacent to zinc finger domain 1B)
- GTF2IRD1 (GTF2I repeat domain containing 1)
- SLCO1B1 (solute carrier organic anion transporter family member 1B1)
- TBL2 (transducin beta like 2)
- SLCO1B3 (solute carrier organic anion transporter family member 1B3)

Disease: Abnormality of the gastric mucosa
UMLS: C4025362
